Organism: Homo sapiens
Source: Harmonizome dataset GO Molecular Function Annotations 2023
Set type: molecular function
Association: gene-molecular function associations from curated gene annotations
Measurement: association by literature curation

Genes (86):
ACP4, ACVR1, ALKAL1, ALKAL2, ANGPT1, ANGPT2, ANGPT4, ARHGEF16, BANK1, BLNK, BMPR2, CASS4, CBL, CBLB, CBLC, CD247, CD4, CDH5, CEACAM1, CEACAM20, CEACAM3, CEACAM4, CEACAM7, CPNE3, CRK,
DOCK4, DUSP22, DUSP3, ELMO2, EPHA4, FCRL3, FIZ1, FLT3LG, GAS6, GFRAL, GP6, GRB14, GRM5, HSP90AA1, HYAL2, ITGAX, ITGB1, KHDRBS1, LRP4, MAP3K7, MFAP3, MST1, MST1L, NCK1, NEDD9,
NOX4, NRG1, NRG3, PCNA, PHYHIP, PIK3R2, PITPNM1, PITPNM2, PITPNM3, PLCG2, PRR7, PSG1, PSG3, PSG4, PSG6, PSG7, PSG8, PTPN1, PTPN11, PTPN14, PTPN2, RACK1, RNF41, SH2B3, SHC1,
SHC2, SHC3, SHC4, SIRPA, SOCS5, SQSTM1, TJP2, TOB1, TP53, TREM2, TRIM6

Gene list: protein tyrosine kinase binding
Link: http://amigo.geneontology.org/amigo/term/GO:1990782
